Disease: autosomal dominant tubulointerstitial kidney disease
Species: Homo sapiens
Database: Alliance of Genome Resources disease annotations
Description: A kidney disease that is characterized by normal urinalysis and slowly progressive chronic kidney disease, usually first noted in the teen years and progressing to end-stage renal disease between the third and seventh decades.
Identifier: DOID:0060062
Synonyms: ADTKD; familial juvenile hyperuricemic nephropathy; FJHN; GCKD; glomerulocystic kidney disease; hereditary interstitial kidney disease
Parent terms: is a autosomal dominant disease; is a hyperuricemia; is a kidney disease
Child terms with annotated genes: autosomal dominant tubulointerstitial kidney disease 2 (1); autosomal dominant tubulointerstitial kidney disease 4 (1); autosomal dominant tubulointerstitial kidney disease 5 (1); autosomal dominant tubulointerstitial kidney disease 6 (1); autosomal dominant tubulointerstitial kidney disease 1 (1); renal cysts and diabetes syndrome (1)
Evidence codes: IEA electronic annotation

Associated genes (1):
- UMOD (uromodulin): implicated via orthology, IEA based on Umod (Mmu)

Further genes annotated to more specific terms (5):
- HNF1B (HNF1 homeobox B)
- MUC1 (mucin 1, cell surface associated)
- REN (renin)
- APOA4 (apolipoprotein A4)
- SEC61A1 (SEC61 translocon subunit alpha 1)
